# non-syndromic X-linked intellectual disability 100

Organism: Xenopus tropicalis
Source: Alliance of Genome Resources disease annotations
Evidence codes: IEA electronic annotation

A non-syndromic X-linked intellectual disability characterized by mild to moderate intellectual disability that has material basis in hemizygous mutation in the KIF4A gene on chromosome Xq13.1.

Associated genes (2):
- kif4a (kinesin family member 4A): implicated via orthology, IEA based on KIF4A (Hsa)
- LOC100494653 (chromosome-associated kinesin KIF4-like): implicated via orthology, IEA based on KIF4A (Hsa)

Identifier: DOID:0112040
Synonyms: INTELLECTUAL DISABILITY, X-LINKED 100; MRX100; XLID100; X-linked intellectual developmental disorder 100; X-linked mental retardation 100
Parent terms: is a non-syndromic X-linked intellectual disability; is a X-linked recessive disease
